Set: abnormal t-helper 17 cell morphology
Species: Mus musculus (genes given as human orthologs)
Database: Harmonizome dataset MPO Gene-Phenotype Associations
Description: any structural anomaly of a CD4-positive, alpha-beta T cell with the phenotype RORgamma-t-positive that produces IL-17 (Mammalian Phenotype Ontology, MP_0010217)
Link: http://www.informatics.jax.org/searches/Phat.cgi?id=MP:0010217
Set type: phenotype
Association: gene-phenotype associations from phenotyping studies of knockout mice
Measurement: association by various assays depending on phenotype

Genes (15):
ADCYAP1, IER3, VTCN1, CD274, IL2, ZC3H12D, MAP4K3, BATF, UNC93B1, ENTPD7, CD5, IL17RA, ACKR4, ARID5A, NFIL3
